Organism: Bos taurus
Source: Gene Ontology annotations
Aspect: biological process
Evidence codes: IBA biological aspect of ancestor; IEA electronic annotation; ISS sequence or structural similarity

Genes annotated directly (4):
- TFB1M: involved in, IBA
- POLRMT (RNA polymerase mitochondrial): involved in, IEA
- TFB2M: involved in, ISS; IBA; IEA
- TFAM: involved in, IBA; ISS

GO term: transcription initiation at mitochondrial promoter
A transcription initiation process that takes place at a promoter on the mitochondrial chromosome.
Identifier: GO:0006391
Synonyms: transcription initiation from mitochondrial promoter
Parent terms: is a mitochondrial RNA metabolic process; is a DNA-templated transcription initiation; part of mitochondrial transcription
